# Milk intake 100520

Organism: Homo sapiens
Source: Enrichr library UK Biobank GWAS v1
Set type: genes mapped to variants associated with a trait
Resource: https://www.ukbiobank.ac.uk/tag/gwas/

Genes (69):
ABCA13, ACAT2, ALG2, ARID1A, BANP, BCAT1, BCHE, BCL2L14, CARD19, CDH11, CDH2, CHN1, COL6A3, CRLF3, CTNND2, CYYR1, DGKB, EGFR, EN1, FAM149A, FAT3, GASK1B, GBP5, GPC3, GPR157,
GPR39, GPR50, GPR75-ASB3, GSE1, GSPT2, HAS2, IFT74, INTU, IPMK, IPO11, KATNAL2, LINC01565, LRRN1, LY6E, MACROD2, MCTP1, MEPE, MGAT5, NHLH2, NUF2, OPN4, PAN3, PCDH18, PDE3A, PIK3C3,
POU1F1, PRKAB1, PTPRD, PTPRN2, RGS7, RRAGD, RSBN1L, SFMBT2, SH3KBP1, ST6GALNAC3, SVOP, TBK1, TFEC, TNFAIP6, WWC1, XAGE2, ZC3H8, ZFHX3, ZNF85
